microRNA set: GO0050881 musculoskeletal movement
Species: Homo sapiens
Database: miEAA, miRWalk GO mature

microRNAs (12):
hsa-miR-155-5p, hsa-miR-21-5p, hsa-miR-25-3p, hsa-miR-26b-5p, hsa-miR-30b-5p, hsa-miR-34a-5p, hsa-miR-455-3p, hsa-miR-484, hsa-miR-505-3p, hsa-miR-877-3p, hsa-miR-93-5p, hsa-miR-98-5p
